Organism: Saccharomyces cerevisiae S288C
Source: Gene Ontology annotations
Aspect: molecular function
Evidence codes: IBA biological aspect of ancestor; IDA direct assay; IEA electronic annotation; IMP mutant phenotype; ISS sequence or structural similarity; RCA reviewed computational analysis

Genes annotated directly (3):
- CYS3 (cystathionine gamma-lyase CYS3): enables, IDA PMID:29436228
- IRC7: enables, IDA PMID:21569935; IMP PMID:21569935; IEA; IBA
- STR3: enables, IMP PMID:10821189; IDA PMID:21478306; IDA PMID:29436228; IEA; 3 more

GO term: cysteine-S-conjugate beta-lyase activity
Catalysis of the reaction: S-substituted L-cysteine + H2O = a thiol + NH4+ + pyruvate.
Identifier: GO:0047804
Synonyms: cysteine-S-conjugate b-lyase activity
Parent terms: is a carbon-sulfur lyase activity
